memory
Homo sapiens, miEAA, miRPathDB GO Biological process mature

microRNAs (5):
hsa-let-7f-2-3p, hsa-miR-199a-3p, hsa-miR-199a-5p, hsa-miR-212-3p, hsa-miR-451a
